PKIA
Homo sapiens, Harmonizome dataset Pathway Commons Protein-Protein Interactions

protein kinase (cAMP-dependent, catalytic) inhibitor alpha. The protein encoded by this gene is a member of the cAMP-dependent protein kinase (PKA) inhibitor family. This protein was demonstrated to interact with and inhibit the activities of both C alpha and C beta catalytic subunits of the PKA. Alternatively spliced transcript variants encoding the same protein have been reported. [provided by RefSeq, Jul 2008] (NCBI Entrez Gene Database, 5569)

Link: http://www.ncbi.nlm.nih.gov/gene/5569
Set type: interacting protein
Association: protein-protein associations from low-throughput or high-throughput protein-protein interaction data
Measurement: association by data aggregation

Genes (12):
AGFG1, DYNLL1, EGFR, JUNB, MAX, PASK, PRKACA, PRKACB, PRKX, RAN, TAF1, XPO1
